NXF3 (Homo sapiens): relations recorded in curated interaction databases

NXF3 interacts with CFDP1 (HPRD) [PMID 11073998]; EIF4ENIF1 (BioGRID) [PMID 34133714]; NXF1 (BioGRID) [PMID 17978099]; NXT1 (IntAct/BioGRID/HPRD) [PMID 11073998, 16189514, 19060904, 25416956, 31515488, 32296183 and 2 more]; NXT2 (IntAct/BioGRID/HPRD) [PMID 11073998, 16189514, 21516116, 25416956, 31515488, 32296183 and 1 more]; SKIL (IntAct/BioGRID) [PMID 25416956]; TRIM11 (BioGRID) [PMID 33961781]; XPO1 (BioGRID/HPRD) [PMID 11545741].
NXF3 is in a complex with NXT1 (IntAct) [PMID 14681455, 25628361]; NXT2 (IntAct) [PMID 14681455].